Erythematous macule
Homo sapiens, Human Phenotype Ontology gene annotations

A macule (flat, distinct, discolored area of skin less than 1 cm wide that does not involve any change in the thickness or texture of the skin) with a red or reddish color often associated with inflammation or irritation.

Identifier: HP:0025475
Parent terms: is a Macule

Genes with this phenotype in their diseases (4):
- CD28 (CD28 molecule): Classic mycosis fungoides (ORPHA:2584, frequent)
- CTLA4 (cytotoxic T-lymphocyte associated protein 4): Classic mycosis fungoides (ORPHA:2584, frequent)
- PRKCD (protein kinase C delta): autoimmune lymphoproliferative syndrome, type III caused by mutation in PRKCD (OMIM:615559, 1/1)
- TNFRSF1B (TNF receptor superfamily member 1B): Classic mycosis fungoides (ORPHA:2584, frequent)
